Organism: Drosophila melanogaster
Source: Alliance of Genome Resources disease annotations
Evidence codes: IEA electronic annotation

Associated genes (2):
- Vsx1 (Visual system homeobox 1): implicated via orthology, IEA based on VSX2 (Hsa)
- Vsx2 (Visual system homeobox 2): implicated via orthology, IEA based on VSX2 (Hsa)

Disease: isolated microphthalmia 2
An isolated microphthalmia characterized by autosomal recessive inheritance of bilateral profound microphthalmia without associated anomalies and with normal intelligence that has material basis in homozygous mutation in the CHX10 gene on chromosome 14q24.
Identifier: DOID:0060839
Synonyms: isolated clinical anophthalmia; MCOP2
Parent terms: is a autosomal recessive disease; is a isolated microphthalmia
